Organism: Homo sapiens
Source: Harmonizome dataset HMDB Metabolites of Enzymes
Set type: metabolite
Association: protein-metabolite associations by manual literature curation
Measurement: association by literature curation

Genes (34):
- APOA1 (apolipoprotein A1)
- APOA4 (apolipoprotein A4)
- APOA5 (apolipoprotein A5)
- APOB (apolipoprotein B)
- APOC3 (apolipoprotein C3)
- APOE (apolipoprotein E)
- CD36 (CD36 molecule (CD36 blood group))
- CEL (carboxyl ester lipase)
- CES1 (carboxylesterase 1)
- CETP (cholesteryl ester transfer protein)
- CPT1A (carnitine palmitoyltransferase 1A)
- CPT1B (carnitine palmitoyltransferase 1B)
- CPT2 (carnitine palmitoyltransferase 2)
- DGAT1 (diacylglycerol O-acyltransferase 1)
- DGAT2 (diacylglycerol O-acyltransferase 2)
- LIPA (lipase A, lysosomal acid type)
- LIPC (lipase C, hepatic type)
- LIPE (lipase E, hormone sensitive type)
- LIPF (lipase F, gastric type)
- LIPG (lipase G, endothelial type)
- LPL (lipoprotein lipase)
- MGLL (monoglyceride lipase)
- MOGAT1 (monoacylglycerol O-acyltransferase 1)
- MOGAT2 (monoacylglycerol O-acyltransferase 2)
- MOGAT3 (monoacylglycerol O-acyltransferase 3)
- MTTP (microsomal triglyceride transfer protein)
- P4HB (prolyl 4-hydroxylase subunit beta)
- PLB1 (phospholipase B1)
- PNLIP (pancreatic lipase)
- PNLIPRP1 (pancreatic lipase related protein 1)
- PNLIPRP2 (pancreatic lipase related protein 2 (gene/pseudogene))
- PNPLA3 (patatin like domain 3, 1-acylglycerol-3-phosphate O-acyltransferase)
- PNPLA4 (patatin like domain 4, phospholipase and triacylglycerol lipase)
- SLC27A1 (solute carrier family 27 member 1)

Gene list: TG(18:3(6Z,9Z,12Z)/15:0/18:3(9Z,12Z,15Z))
Link: http://www.hmdb.ca/metabolites/HMDB52866
